lauric acid metabolic process
Mus musculus, Gene Ontology annotations

The chemical reactions and pathways involving lauric acid, a fatty acid with the formula CH3(CH2)10COOH. Derived from vegetable sources.

Identifier: GO:0048252
Synonyms: lauric acid metabolism; n-dodecanoic acid metabolic process; n-dodecanoic acid metabolism
Parent terms: is a medium-chain fatty acid metabolic process
Aspect: biological process
Evidence codes: IBA biological aspect of ancestor; ISO sequence orthology

Genes annotated directly (2):
- Cyp4a29 (cytochrome P450, family 4, subfamily a, polypeptide 29): involved in, IBA
- Cyp4a14 (cytochrome P450, family 4, subfamily a, polypeptide 14): involved in, IBA

Genes annotated directly: involved in, IBA; ISO (6):
- Cyp4a10 (cytochrome P450, family 4, subfamily a, polypeptide 10)
- Cyp4a12a (cytochrome P450, family 4, subfamily a, polypeptide 12a)
- Cyp4a12b (cytochrome P450, family 4, subfamily a, polypeptide 12B)
- Cyp4a30b (cytochrome P450, family 4, subfamily a, polypeptide 30b)
- Cyp4a31 (cytochrome P450, family 4, subfamily a, polypeptide 31)
- Cyp4a32 (cytochrome P450, family 4, subfamily a, polypeptide 32)
